Organism: Mus musculus
Source: MSigDB 2026.2.Mm, Mammalian Phenotype Ontology

Members (6):
- Foxf2 (forkhead box F2)
- Adam17 (a disintegrin and metallopeptidase domain 17)
- Bmp4 (bone morphogenetic protein 4)
- Sh3pxd2b (SH3 and PX domains 2B)
- Cyp1b1 (cytochrome P450, family 1, subfamily b, polypeptide 1)
- Foxc1 (forkhead box C1)

Gene set: MP_ABSENT_SCHLEMM_S_CANAL
absence of the vascular structure encircling the anterior chamber of the eye, through which the aqueous humor is returned to the blood circulation
Exact source: MP:0004226
